# response to gravity (GO:0009629)

Organism: Rattus norvegicus
Source: miEAA, GO Annotations indirect mature

microRNAs (7):
- rno-let-7a-5p
- rno-miR-24-3p
- rno-miR-298-5p
- rno-miR-29a-3p
- rno-miR-29b-3p
- rno-miR-29c-3p
- rno-miR-497-5p
